# peptide-N4-(N-acetyl-beta-glucosaminyl)asparagine amidase activity

Organism: Candida albicans SC5314
Source: Gene Ontology annotations
Aspect: molecular function
Evidence codes: IBA biological aspect of ancestor; ISA sequence alignment

Catalysis of the reaction: 4-N-(N-acetyl-D-glucosaminyl)-protein + H2O = N-acetyl-beta-D-glucosaminylamine + peptide L-aspartate. This reaction is the hydrolysis of an N4-(acetyl-beta-D-glucosaminyl)asparagine residue in which the N-acetyl-D-glucosamine residue may be further glycosylated, to yield a (substituted) N-acetyl-beta-D-glucosaminylamine and the peptide containing an aspartic residue.

Genes annotated directly (2):
- CAALFM_CR06030CA (uncharacterized protein): enables, IBA
- PNG2 (Png2p): enables, ISA PMID:20231904

Identifier: GO:0000224
Synonyms: PNGase
Parent terms: is a hydrolase activity, acting on carbon-nitrogen (but not peptide) bonds, in linear amides
